regulation of sorocarp development
Dictyostelium discoideum, Gene Ontology annotations

Any process that modulates the frequency, rate or extent of sorocarp development. An example of this process is found in Dictyostelium discoideum.

Identifier: GO:0031156
Parent terms: is a regulation of developmental process
Regulates: regulates sorocarp development
Child terms with annotated genes: regulation of sorocarp spore cell differentiation (36)
Aspect: biological process
Evidence codes: IEP expression pattern; IGI genetic interaction; IMP mutant phenotype

Genes annotated directly (23):
- rapC (Ras GTPase): acts upstream of or within, IMP PMID:29614268
- phg2 (ARK family protein kinase): acts upstream of or within, IMP PMID:16987957
- vwkA (Alpha kinase family protein): acts upstream of or within, IMP PMID:15728726
- tor (FRAP subfamily protein kinase): acts upstream of or within, IMP PMID:26460541
- adrm1-1 (adhesion regulating molecule family protein): acts upstream of or within, IMP PMID:16987957
- rblA (Rb-like protein): acts upstream of or within, IEP PMID:22768168
- pyk3 (DPYK family protein kinase): acts upstream of or within, IMP PMID:18657170
- cln3 (Batten's disease protein Cln3 family protein): acts upstream of or within, IMP PMID:25330233
- ppp4C (protein phosphatase 4 catalytic subunit): acts upstream of or within, IGI with smkA PMID:17353263; IMP PMID:17353263
- adrm1-2 (adhesion regulating molecule family protein): acts upstream of or within, IMP PMID:16987957
- dotA (DOT1 domain-containing protein): acts upstream of or within, IMP PMID:21187070
- gxcC (RhoGEF domain-containing protein): acts upstream of or within, IMP PMID:23363311
- hd (Huntingtin family protein): acts upstream of or within, IMP PMID:21552328
- canA (CaM-dependent protein phosphatase, catalytic subunit): acts upstream of or within, IMP PMID:23686520
- pakA (PAKA subfamily protein kinase): acts upstream of or within, IMP PMID:21169559
- ptpA1-2 (protein-tyrosine phosphatase 1): acts upstream of or within, IMP PMID:1423620
- svkA (STE20 family protein kinase): acts upstream of or within, IMP PMID:18042625
- ptpA1-1 (protein-tyrosine phosphatase 1): acts upstream of or within, IMP PMID:1423620
- dhkL (HisK family protein kinase): acts upstream of or within, IMP PMID:20356373
- pkaR (protein kinase A regulatory subunit): acts upstream of or within, IMP PMID:1728597
- DDB_G0281891 (RabGAP/TBC domain-containing protein): acts upstream of or within, IMP PMID:24349132
- frmB (Band 4.1 domain-containing protein): acts upstream of or within, IMP PMID:28865076
- bzpF (hypothetical protein): acts upstream of or within, IMP PMID:21810415

Further genes annotated to more specific terms (36):
pks2, docA, DDB_G0283373, grlE, rasG, lkb1, pkaC, DDB_G0273091, DDB_G0280089, DDB_G0290617, DDB_G0280299, DDB_G0290685, hbx4, dhkE, DDB_G0289789, DDB_G0283595, DDB_G0288495, DDB_G0279405, DDB_G0273809, DDB_G0292148, DDB_G0290959, psiA, snfA, pinA, DDB_G0288547,
fbxA, DDB_G0278585, gxcKK, DDB_G0273727, pldB, DDB_G0273201, pats1, DDB_G0277239, srfC, DDB_G0287153, dio3
